PMC4590705-13062 2015 86 MOESM1 ESM.xlsx-Gene A - TP53-Unnamed 16 TP53
Homo sapiens, Enrichr library Rummagene transcription factors

Study: PMC4590705
Set type: gene sets mined from supplementary tables of open-access papers
Resource: https://rummagene.com/

Genes (53):
CYP11B1, TM4SF19, RHPN1, ASAP1, B3GNT5, CTHRC1, PHF20L1, GNB4, AGO2, NDRG1, FETUB, DPYS, ADIPOQ, CSMD3, ST6GAL1, CCDC50, TAF2, SCRT1, DSCC1, LRRC31, ATP11B, CYP11B2, TRIB1, PTK2, EPPK1,
PEX5L, AZIN1, TBC1D31, ZHX2, EIF3H, CCN4, TP63, COLEC10, PIK3CA, LRRC34, PLD1, SQLE, TTC14, RRM2B, RNF139, ECT2, GOLIM4, OPA1, ARC, CPSF1, MCCC1, FZD6, LRATD2, MTSS1, SPAG1,
LY6K, GPR160, KIFC2
